acetochlor
Homo sapiens, DSigDB

Evidence: ChEMBL activity

Targets (2):
- ALDH1A1 (aldehyde dehydrogenase 1 family member A1): Potency 31622.8 nM
- CYP3A4 (cytochrome P450 family 3 subfamily A member 4): Potency 15848.9 nM
